# TBX6 (T-box transcription factor 6)

Organism: Homo sapiens
Source: ChEA3 tissue library, breast
Content: genes co-expressed with the factor in samples of this tissue

Co-expressed genes (300):
MRGPRX1, TMPRSS7, GUSBP5, TIPE1, ZNF540, ZNF273, WNT9B, CTD-2542C24.2, PDZD9, RSU1P2, RFTN1P1, UBE2Q2P1, PLEKHM3, SHCBP1L, TEX11, RPL21P13, FAM227A, RPS2P24, PROX2, SLC68A1, BCL2L15, RP11-214J9.1, IMPG2, ZKSCAN5, IL2RA,
HMBOX1, GDAP1L1, TMEM150B, RP11-241K18.2, RP11-550A9.1, AHCYP3, CST9LP1, LINC00933, UBE2Q2P16, MRLN, RP11-319C21.1, RP4-635A23.4, GRAMD4P5, MRPL49P1, RP11-32B5.5, RBM22P13, RP11-136I14.3, REC8, GJA6P, RPL21P116, RP11-144G6.13, CDY1, CYP3A43, SNRPCP1, AC110299.5,
UBQLN4P2, RP11-810O3.2, GIMD1, RPL12P34, RP1-153P14.3, C1orf141, CTD-2017C7.3, WASHC2FP, IGHV1-14, ZNF33CP, AC092651.1, DRC5, GAPDHP75, RP6-43L17.1, RP1L1, CYP4F25P, RP1-37E16.12, AC125232.1, SLC8B1, CAV2, SRL, AC098828.3, RP11-256K7.1, AC013470.6, RP11-346E8.1,
COX7A2P2, RP11-713H12.1, HSPE1P10, MRPS31P5, EEPD1, RP11-192M23.1, GABRB2, ZNF649, TSACC, RPL7AP58, ZKSCAN7, KRTAP24-1, RPL29P25, SHISAL2B, VPS28, CTD-2290C23.1, OR4E1, RP11-144L1.8, DBF4B, PLA2G7, HMGB1P20, FGFR1OP2P1, AL354828.2, BTN3A1, TFAMP2,
ZNF652P1, TLR3, AC007238.1, GNL3, OTUD6A, AL031664.1, TMEM266, IGLL3P, AC010412.1, AC022405.1, PABPC1P5, ANKS4B, CLUHP11, UBE2Q2P2, GRID1, RPL34P34, RPL23AP19, USP47, RP11-696L21.2, UCP3, AC004938.5, DNAJB7, AP006285.1, AP006285.2, NDUFAF1,
KBTBD12, LRRC49, AC019129.1, AC006499.2, RPS2P44, RPP14, CH17-60O17.11, IGHVII-44-2D, ZNF680P1, GAPDHP28, RPL7AP4, LRRC2, RP11-242C24.2, RPL3P10, SAXO2, RP11-166B14.1, CTD-3105H18.14, HOGA1, FAM74A4, ICAM3, PABPC1P3, RP11-328C8.2, ELOCP33, AL354828.1, RPL3P13,
PRND, RP11-820K3.3, CTC-281F24.3, RP11-771F20.1, TERB1, RP11-90O23.1, BNIP3P28, C12orf60, HSP90AA2P, MTCO3P21, RPL31P28, RPL3P3, RP11-266I3.1, FLT3LG, CTD-3018O17.6, TCEANC, RPL7AP11, WBP2NL, TSGA13, TMPRSS11B, FCRL3, LRRD1, ZNF345, CSRNP1, TBCK,
ZNF724, FUT2BP, LRRC10, PNLIPP1, ANKUB1, SERPINE3, MAST1, ZNF876P, POC1B, RPL3P8, RP11-339B9.1, CABP4, RP11-444E17.6, ST8SIA5, ATP1A4, TRPM1, MYCBPAP, GMEB1, MTCO1P25, SLC51A, UNC13C, RPL3P12, DPRXP1, SLC19A4P, PLK3,
TEFM, EEF1B2P1, CORIN, NLRC3, AMD1P4, RP11-566K19.12, SPIB, STARD6, ZNF782, SIGLEC8, C2orf80, RP11-124D2.7, ZNF556, LRRC57, SUMO2P20, SEPTIN7P7, KIF19, CFAP221, ZNF726, PABPC1P7, FSCN1P1, ZIK1P1, CCDC62, DUSP19, CATSPER2,
SLC25A34, TENT5C, TFEB, BCRP2, RP3-453I5.2, IDO2, GAPDHP67, TLCD2, DDX50P1, RPL9P3, RP11-428L21.2, DUX4L18, PABPC1P4, ZNF620, RP11-288H12.3, CROCCP3, GFOD2, ZNF674, PKD2L2, RP11-959F10.5, KRT32, NANOGP1, ZRANB3, UNGP1, BATF,
RP1-217P22.2, IGHVII-23-1, IDSP1, RP5-1063M23.3, TNIP3, RP11-386I23.1, FAM153B, TSSK3, FBXO40, RP11-475E11.2, RP11-58E21.1, SPMIP8, FAM221A, BCL2L14, AC111200.2, RASGRP3, KIN, CASP16P, ZCCHC2, DNAJC5B, FADS6, SGSM1, RP11-77H9.1, NKAP, LRRC19,
ZNF774, AC007679.1, GTF2IP11, RPL7AP30, TMEM220, RP3-449O17.1, ZNF320, AC110926.4, SNX29P2, CNBD2, AC016734.2, ZC3H10, UPB1, ZNF716, ZNF684, RP11-346D6.4, SAG, RP11-77K12.7, PPP1R36, LILRA2, ADAM3A, CCL16, GEMIN6, TPTE2P6, NIM1K
